Organism: Rattus norvegicus
Source: Rat Genome Database disease ontology annotations
Evidence codes: IAGP association of genotype and phenotype; IEP expression pattern; ISO sequence orthology; ISS sequence or structural similarity

Genes annotated directly (6):
- Adamts5 (ADAM metallopeptidase with thrombospondin type 1 motif, 5): IEP PMID:23192728
- Arsb (arylsulfatase B): IAGP PMID:8575749; ISO from OMIM; ISO from ClinVar PMID:10036316; 2 more | susceptibility, IAGP PMID:8575749; ISO PMID:1550123 | treatment, IAGP PMID:21887218
- Tnfsf11 (TNF superfamily member 11): treatment, IEP PMID:21887218
- Gusb (glucuronidase, beta): ISO from ClinVar PMID:19224584
- Tnf (tumor necrosis factor): treatment, IEP PMID:21887218
- Arsb<MPR>: IAGP PMID:8575749

Disease: mucopolysaccharidosis VI
A mucopolysaccharidosis characterized by a deficiency of the lysosomal enzyme N-acetylgalactosamine 4-sulfatase.
Identifier: DOID:12800
Synonyms: ARSB deficiencies; ARSB deficiency; arylsulfatase B deficiencies; Arylsulfatase B Deficiency; deficiency of N-acetylgalactosamine-4-sulfatase; Maroteaux Lamy Syndrome
Parent terms: is a mucopolysaccharidosis
